Organism: Mus musculus
Source: miEAA, GO Annotations indirect mature

microRNAs (29):
- mmu-miR-10a-5p
- mmu-miR-10b-5p
- mmu-miR-1192
- mmu-miR-129-5p
- mmu-miR-132-3p
- mmu-miR-182-5p
- mmu-miR-19b-3p
- mmu-miR-212-3p
- mmu-miR-223-3p
- mmu-miR-296-3p
- mmu-miR-297a-5p
- mmu-miR-298-5p
- mmu-miR-301b-3p
- mmu-miR-324-3p
- mmu-miR-339-5p
- mmu-miR-344d-3p
- mmu-miR-344e-3p
- mmu-miR-34a-3p
- mmu-miR-361-5p
- mmu-miR-410-3p
- mmu-miR-450b-5p
- mmu-miR-466b-3p
- mmu-miR-466c-3p
- mmu-miR-466p-3p
- mmu-miR-495-3p
- mmu-miR-5098
- mmu-miR-5113
- mmu-miR-706
- mmu-miR-9-5p

microRNA set: mitochondrial transcription factor activity (GO:0034246)
